Gene list: TG(15:0/22:0/20:3n6)
Species: Homo sapiens
Database: Harmonizome dataset HMDB Metabolites of Enzymes
Link: http://www.hmdb.ca/metabolites/HMDB43122
Set type: metabolite
Association: protein-metabolite associations by manual literature curation
Measurement: association by literature curation

Genes (34):
- APOA1 (apolipoprotein A1)
- APOA4 (apolipoprotein A4)
- APOA5 (apolipoprotein A5)
- APOB (apolipoprotein B)
- APOC3 (apolipoprotein C3)
- APOE (apolipoprotein E)
- CD36 (CD36 molecule (CD36 blood group))
- CEL (carboxyl ester lipase)
- CES1 (carboxylesterase 1)
- CETP (cholesteryl ester transfer protein)
- CPT1A (carnitine palmitoyltransferase 1A)
- CPT1B (carnitine palmitoyltransferase 1B)
- CPT2 (carnitine palmitoyltransferase 2)
- DGAT1 (diacylglycerol O-acyltransferase 1)
- DGAT2 (diacylglycerol O-acyltransferase 2)
- LIPA (lipase A, lysosomal acid type)
- LIPC (lipase C, hepatic type)
- LIPE (lipase E, hormone sensitive type)
- LIPF (lipase F, gastric type)
- LIPG (lipase G, endothelial type)
- LPL (lipoprotein lipase)
- MGLL (monoglyceride lipase)
- MOGAT1 (monoacylglycerol O-acyltransferase 1)
- MOGAT2 (monoacylglycerol O-acyltransferase 2)
- MOGAT3 (monoacylglycerol O-acyltransferase 3)
- MTTP (microsomal triglyceride transfer protein)
- P4HB (prolyl 4-hydroxylase subunit beta)
- PLB1 (phospholipase B1)
- PNLIP (pancreatic lipase)
- PNLIPRP1 (pancreatic lipase related protein 1)
- PNLIPRP2 (pancreatic lipase related protein 2 (gene/pseudogene))
- PNPLA3 (patatin like domain 3, 1-acylglycerol-3-phosphate O-acyltransferase)
- PNPLA4 (patatin like domain 4, phospholipase and triacylglycerol lipase)
- SLC27A1 (solute carrier family 27 member 1)
